# inner ear receptor cell development

Organism: Danio rerio
Source: Gene Ontology annotations
Aspect: biological process
Evidence codes: IEP expression pattern; IGI genetic interaction; IMP mutant phenotype

The process whose specific outcome is the progression of an inner ear receptor cell over time, from its formation to the mature structure. Cell development does not include the steps involved in committing a cell to a specific fate.

Genes annotated directly (10):
- pi4kb (phosphatidylinositol 4-kinase, catalytic, beta): acts upstream of or within, IMP PMID:33358778
- atp2b1a (ATPase plasma membrane Ca2+ transporting 1a): acts upstream of or within, IMP PMID:19218514
- dlx4b (distal-less homeobox 4b): acts upstream of or within, IGI with ZFIN:ZDB-GENO-180223-3 PMID:28751305
- stat3 (signal transducer and activator of transcription 3 (acute-phase response factor)): acts upstream of or within, IMP PMID:22855815
- vdrb (vitamin D receptor b): acts upstream of or within, IMP PMID:27526995
- atoh1a (atonal bHLH transcription factor 1a): acts upstream of or within, IGI with ZFIN:ZDB-GENO-140225-2 PMID:20025865; IGI with ZFIN:ZDB-GENO-140225-3, ZFIN:ZDB-MRPHLNO-060922-4 PMID:20025865; IMP PMID:20025865
- dlx3b (distal-less homeobox 3b): acts upstream of or within, IGI with ZFIN:ZDB-GENO-180223-3 PMID:28751305
- tmc2a (transmembrane channel-like 2a): involved in, IEP PMID:25114259
- sox2 (SRY-box transcription factor 2): acts upstream of or within, IGI with ZFIN:ZDB-GENO-140225-2 PMID:20025865; IGI with ZFIN:ZDB-GENO-140225-3, ZFIN:ZDB-MRPHLNO-060922-4 PMID:20025865; IMP PMID:20025865
- neurod1 (neuronal differentiation 1): acts upstream of or within, IMP PMID:23152625

Further genes annotated to more specific terms (23):
ush1ga ift88 lhfpl5a pax5 wars1 ush1c slc26a2 myo7aa myo6a jag1b clrn2 cops5 dctn2 tmem132e atp11a fgf3 cdh2 lmx1bb grxcr1a pacsin1b pdzd7b tomt foxj1b

Identifier: GO:0060119
Synonyms: inner ear hair cell development
Parent terms: is a neuron development; part of inner ear receptor cell differentiation
Child terms with annotated genes: auditory receptor cell development (15); vestibular receptor cell development (3); inner ear receptor cell stereocilium organization (10)
